# succinate dehydrogenase activity

Organism: Canis lupus familiaris
Source: Gene Ontology annotations
Aspect: molecular function
Evidence codes: IEA electronic annotation

Catalysis of the reaction: succinate + acceptor = fumarate + reduced acceptor.

Genes annotated directly (1):
- SDHA (succinate dehydrogenase complex flavoprotein subunit A): enables, IEA

Further genes annotated to more specific terms (3):
A0A8I3S1H7 SDHB SDHD

Identifier: GO:0000104
Synonyms: fumarate dehydrogenase activity; fumarate reductase activity; succinate oxidoreductase activity; succinic acid dehydrogenase activity; succinodehydrogenase activity; succinyl dehydrogenase activity
Parent terms: is a oxidoreductase activity, acting on the CH-CH group of donors
Child terms with annotated genes: succinate dehydrogenase (quinone) activity (4)
